negative regulation of DNA-templated transcription, elongation
Rattus norvegicus, Gene Ontology annotations

Any process that stops, prevents, or reduces the frequency, rate or extent of transcription elongation, the extension of an RNA molecule after transcription initiation and promoter clearance by the addition of ribonucleotides catalyzed by a DNA-dependent RNA polymerase.

Identifier: GO:0032785
Synonyms: negative regulation of DNA-dependent transcription, elongation; negative regulation of transcription elongation, DNA-dependent
Parent terms: is a regulation of DNA-templated transcription elongation; is a negative regulation of DNA-templated transcription
Regulates: negatively regulates DNA-templated transcription elongation
Child terms with annotated genes: negative regulation of transcription elongation by RNA polymerase II (20)
Aspect: biological process
Evidence codes: IBA biological aspect of ancestor; IEA electronic annotation; ISO sequence orthology

Genes annotated directly (3):
- ENSRNOG00000068353: involved in, IEA
- Zc3h6 (zinc finger CCCH type containing 6): involved in, IBA
- Zc3h8 (zinc finger CCCH type containing 8): involved in, IBA

Genes annotated directly: involved in, IEA; ISO (4):
- Zc3h4 (zinc finger CCCH-type containing 4)
- Wdr82 (WD repeat domain 82)
- Supt5h (SPT5 homolog, DSIF elongation factor subunit)
- Supt4h1 (SPT4 homolog, DSIF elongation factor subunit)

Further genes annotated to more specific terms (19):
Cdkl5, Hexim1, Parp1, Ezh2, Vhl, Nelfa, Sirt6, Ppp1ca, Ppp1r10, Nelfcd, Nelfe, Rnf168, Recql5, Nelfb, Axin1, Eapp, Rnf8, Shh, Hnrnpu
